# Soluble glutathione S-transferases (GST)

Organism: Homo sapiens
Source: HGNC gene groups

Members (29):
GSTA1, GSTA8P, GSTA7P, HPGDS, GSTM3, GSTO3P, GSTA9P, GSTP1, GSTA6P, GSTT4, GSTT3P, GSTM4, GSTT1, GSTO2, GSTT2, GSTA11P, GSTA10P, GSTT2B, GSTA3, GSTZ1, GSTM2, GSTM1, GSTA2, GSTA5, GSTK1,
GSTM5, GSTO1, GSTA12P, GSTA4

Identifier: HGNC group 567
Parent terms: subgroup of Glutathione S-transferases
